Organism: Danio rerio
Source: Gene Ontology annotations
Aspect: molecular function
Evidence codes: IBA biological aspect of ancestor

Genes annotated directly: enables, IBA (6):
- esyt1a (extended synaptotagmin 1a)
- esyt1b (extended synaptotagmin 1b)
- esyt2a (extended synaptotagmin 2a)
- esyt2b (extended synaptotagmin 2b)
- esyt3 (extended synaptotagmin 3)
- gabarapa (GABA type A receptor-associated protein a)

GO term: phosphatidylethanolamine binding
Binding to a phosphatidylethanolamine, a class of glycerophospholipids in which a phosphatidyl group is esterified to the hydroxyl group of ethanolamine.
Identifier: GO:0008429
Parent terms: is a phospholipid binding
